HIST2H2BE
Homo sapiens, Harmonizome dataset NURSA Protein-Protein Interactions

histone cluster 2, H2be. Histones are basic nuclear proteins that are responsible for the nucleosome structure of the chromosomal fiber in eukaryotes. Two molecules of each of the four core histones (H2A, H2B, H3, and H4) form an octamer, around which approximately 146 bp of DNA is wrapped in repeating units, called nucleosomes. The linker histone, H1, interacts with linker DNA between nucleosomes and functions in the compaction of chromatin into higher order structures. This gene encodes a member of the histone H2B family, and generates two transcripts through the use of the conserved stem-loop termination motif, and the polyA addition motif. The protein has antibacterial and antifungal antimicrobial activity. [provided by RefSeq, Dec 2014] (NCBI Entrez Gene Database, 8349)

Link: http://www.ncbi.nlm.nih.gov/gene/8349
Set type: interacting protein
Association: protein-protein associations by co-occurrence of proteins in complexes recovered using IP-MS
Measurement: protein complex by immuno-precipitation followed by mass spectrometry

Genes (3):
H2AC25 TUBB2B ZFR
